Organism: Homo sapiens
Source: Harmonizome dataset PFOCR Pathway Figure Associations 2023
Set type: pathway

Genes (7):
PARK7, IGF1R, TXNIP, PTEN, IGF1, MTOR, IRS1

Set: PMC2756960__F8
Effect of DLK1 and RTL1 but Not MEG3 or MEG8 on Muscle Gene Expression in Callipyge Lambs (Pathway Figure Optical Character Recognition, )
Study: PMC2756960
Link: https://pfocr.wikipathways.org/figures/PMC2756960__F8.html
